microRNA set: Scamp1
Species: Mus musculus
Database: miEAA, NPInter mature

microRNAs (31):
- mmu-miR-145a-3p
- mmu-miR-1950
- mmu-miR-20a-3p
- mmu-miR-30a-3p
- mmu-miR-30b-3p
- mmu-miR-30c-2-3p
- mmu-miR-30d-5p
- mmu-miR-30e-3p
- mmu-miR-323-3p
- mmu-miR-338-3p
- mmu-miR-3470b
- mmu-miR-374c-5p
- mmu-miR-381-3p
- mmu-miR-384-3p
- mmu-miR-425-3p
- mmu-miR-466l-3p
- mmu-miR-467a-3p
- mmu-miR-467b-3p
- mmu-miR-467d-3p
- mmu-miR-467e-3p
- mmu-miR-467f
- mmu-miR-470-3p
- mmu-miR-489-3p
- mmu-miR-539-3p
- mmu-miR-543-3p
- mmu-miR-669f-3p
- mmu-miR-669m-3p
- mmu-miR-802-5p
- mmu-miR-875-3p
- mmu-miR-878-3p
- mmu-miR-883b-3p
